# TG(20:0/22:6(4Z,7Z,10Z,13Z,16Z,19Z)/22:4(7Z,10Z,13Z,16Z))

Organism: Homo sapiens
Source: Harmonizome dataset HMDB Metabolites of Enzymes
Set type: metabolite
Association: protein-metabolite associations by manual literature curation
Measurement: association by literature curation

Genes (34):
APOA1 APOA4 APOA5 APOB APOC3 APOE CD36 CEL CES1 CETP CPT1A CPT1B CPT2 DGAT1 DGAT2 LIPA LIPC LIPE LIPF LIPG LPL MGLL MOGAT1 MOGAT2 MOGAT3
MTTP P4HB PLB1 PNLIP PNLIPRP1 PNLIPRP2 PNPLA3 PNPLA4 SLC27A1

Link: http://www.hmdb.ca/metabolites/HMDB46222
